Organism: Homo sapiens
Source: Human Phenotype Ontology gene annotations

Genes with this phenotype in their diseases (1):
- CEBPE (CCAAT enhancer binding protein epsilon): specific granule deficiency 1 (OMIM:245480)

Phenotype: Increased neutrophil ribosomes
An increased number of ribosomes detected in neutrophils.
Identifier: HP:0041046
Parent terms: is a Abnormal neutrophil morphology
